Organism: Homo sapiens
Source: Alliance of Genome Resources disease annotations
Evidence codes: IAGP association of genotype and phenotype

Associated genes (1):
- HEPACAM (hepatic and glial cell adhesion molecule): implicated, IAGP

Disease: megalencephalic leukoencephalopathy with subcortical cysts 2B
A megalencephalic leukoencephalopathy with subcortical cysts characterized by infantile-onset macrocephaly and mildly delayed motor development associated with white matter abnormalities that improve with age, and sometimes mental retardation that has material basis in heterozygous mutation in the HEPACAM gene on chromosome 11q24.
Identifier: DOID:0080317
Synonyms: MLC2B; remitting megalencephalic leukoencephalopathy with subcortical cysts 2B, with or without impaired intellectual development; remitting megalencephalic leukoencephalopathy with subcortical cysts 2B, with or without intellectual disability; remitting megalencephalic leukoencephalopathy with subcortical cysts 2B, with or without mental retardation
Parent terms: is a autosomal dominant disease; is a megalencephalic leukoencephalopathy with subcortical cysts; is a intellectual disability
